Organism: Xenopus laevis
Source: Gene Ontology annotations
Aspect: biological process
Evidence codes: IDA direct assay; IEA electronic annotation; IGI genetic interaction; IMP mutant phenotype; IPI physical interaction; ISO sequence orthology; ISS sequence or structural similarity

Genes annotated directly (15):
- wnt3a.S (Wnt family member 3A S homeolog): acts upstream of or within, IDA (part of neural crest cell differentiation) PMID:11029007; IEA
- sdc4.S (syndecan 4 S homeolog): acts upstream of or within, IPI with dvl2.L PMID:16604063; IPI with fzd7.L PMID:16604063
- sdc4.L (syndecan 4 L homeolog): acts upstream of or within, IPI with dvl2.L PMID:16604063; IPI with fzd7.L PMID:16604063
- pax8.L (paired box 8 L homeolog): acts upstream of or within, IMP PMID:25446030; IMP (occurs in splanchnic layer of lateral plate mesoderm) PMID:25446030
- pax3.L (paired box 3 L homeolog): acts upstream of or within, IGI with UniProtKB:P31289 PMID:15691759; IEA
- fzd7.S (frizzled class receptor 7 S homeolog): acts upstream of or within, IMP PMID:11477687
- lrrfip2.L (leucine rich repeat (in FLII) interacting protein 2 L homeolog): acts upstream of or within, IMP PMID:15677333
- fzd4.S (frizzled class receptor 4 S homeolog): acts upstream of or within, IEA; ISO PMID:11044615
- pax3.S (paired box 3 S homeolog): acts upstream of or within, IGI with UniProtKB:P31289 PMID:15691759; IEA
- wnt8a.L (Wnt family member 8A L homeolog): acts upstream of or within, IDA PMID:11401527; IEA
- dkk1.L: acts upstream of or within negative effect, IMP PMID:20858598
- wnt11b.L (wingless-type MMTV integration site family, member 11B L homeolog): acts upstream of or within, IGI with fzd7.L PMID:10751186; IGI with fzd7.L PMID:17663724; IEA
- klhl12.L (kelch like family member 12 L homeolog): acts upstream of or within, ISS; IEA
- sia1.L (siamois homeodomain 1 L homeolog): acts upstream of or within, IGI with wnt8a.L PMID:9371792
- fzd7.L (frizzled class receptor 7 L homeolog): acts upstream of or within, IGI with wnt8b.S PMID:10727861; IGI with wnt5a.S PMID:10751186; IGI with wnt8b.S PMID:10751186; IGI with wnt11b.L PMID:10751186; 7 more

Genes annotated directly: acts upstream of or within, IEA (70):
apc.L, apc.S, apc2.L, c1h12orf43.L, dixdc1.L, draxin.L, draxin.S, dvl1.L, dvl1.S, dvl2.L, dvl3.L, dvl3.S, frzb2.L, frzb2.S, klhl12.S, kremen1.L, kremen1.S, kremen2.S, lef1.L, lef1.S, lrp5.L, lrp6.L, ndp.L, ndp.S, nkd1.L,
pax7.L, pax7.S, rnf146.L, rnf146.S, sfrp1.L, sfrp1.S, tax1bp3.S, tcf7.S, tcf7l1.L, tcf7l1.S, tcf7l2.L, wls.L, wls.S, wnt1.L, wnt1.S, wnt10a.L, wnt10a.S, wnt10b.L, wnt10b.S, wnt11.L, wnt11.S, wnt16.L, wnt16.S, wnt2.L, wnt2b.L,
wnt2b.S, wnt3.L, wnt3a.L, wnt4.L, wnt4.S, wnt5a.L, wnt5a.S, wnt5b.L, wnt5b.S, wnt6.L, wnt6.S, wnt7a.S, wnt7b.L, wnt7b.S, wnt7c.L, wnt8a.S, wnt8b.L, wnt8b.S, wnt9a.L, wnt9a.S

Further genes annotated to more specific terms (17):
- adgra2.L (adhesion G protein-coupled receptor A2 L homeolog)
- adgra2.S (adhesion G protein-coupled receptor A2 S homeolog)
- bcl9.L (BCL9 transcription coactivator L homeolog)
- bcl9.S (BCL9 transcription coactivator S homeolog)
- bcl9l.L (B cell CLL/lymphoma 9 like L homeolog)
- bcl9l.S (B cell CLL/lymphoma 9 like S homeolog)
- ctnnb1.L (catenin beta 1 L homeolog)
- ctnnb1.S (catenin beta 1 S homeolog)
- dact1.S (dishevelled-binding antagonist of beta-catenin 1 S homeolog)
- frzb.S (frizzled related protein S homeolog)
- fzd3.L (frizzled class receptor 3 L homeolog)
- gata4.S (GATA binding protein 4 S homeolog)
- gata6.L (GATA binding protein 6 L homeolog)
- mak.L (male germ cell associated kinase L homeolog)
- ryk.L (receptor like tyrosine kinase L homeolog)
- ryk.S (receptor like tyrosine kinase S homeolog)
- vangl2.L (VANGL planar cell polarity protein 2 L homeolog)

GO term: Wnt signaling pathway
The series of molecular signals initiated by binding of a Wnt protein to a frizzled family receptor on the surface of a target cell and ending with a change in cell state.
Identifier: GO:0016055
Synonyms: frizzled signaling pathway; frizzled signalling pathway; Wg signaling pathway; Wg signalling pathway; Wingless signaling pathway; Wingless signalling pathway
Parent terms: is a cell surface receptor signaling pathway
Child terms with annotated genes: non-canonical Wnt signaling pathway (10); canonical Wnt signaling pathway (23)
